microRNA set: negative regulation of cellular response to transforming growth factor beta stimulus (GO:1903845)
Species: Homo sapiens
Database: miEAA, GO Annotations indirect mature

microRNAs (18):
- hsa-miR-1-3p
- hsa-miR-10b-5p
- hsa-miR-130a-3p
- hsa-miR-130b-3p
- hsa-miR-138-5p
- hsa-miR-192-5p
- hsa-miR-193b-3p
- hsa-miR-20a-5p
- hsa-miR-20b-5p
- hsa-miR-215-5p
- hsa-miR-218-5p
- hsa-miR-24-3p
- hsa-miR-27a-3p
- hsa-miR-27b-3p
- hsa-miR-335-5p
- hsa-miR-340-5p
- hsa-miR-429
- hsa-miR-503-3p
